Signature: Liver_Tomimaru10_107genes
Species: Homo sapiens
Database: GeneSigDB
Description: Table S1. List of identified 107 genes up- and downregulated by more than 1.5-fold in IFN-resistant cells (PLC-R1  PLC-R2  and PLC-R3) with parental cells (PLC-P) Status was defined as expression in PLC-Rs compared to PLC-P
Tissue: Liver
Study organism: Human
Platform: Custom cDNA Array
Source paper: PMID 20407444, TableS11

Genes (48):
- PLK4 (polo like kinase 4)
- NUFIP2 (nuclear FMR1 interacting protein 2)
- ACVRL1 (activin A receptor like type 1)
- ECEL1 (endothelin converting enzyme like 1)
- KCNAB2 (potassium voltage-gated channel subfamily A regulatory beta subunit 2)
- OCRL (OCRL inositol polyphosphate-5-phosphatase)
- SLC22A1 (solute carrier family 22 member 1)
- MCC (MCC regulator of Wnt signaling pathway)
- DES (desmin)
- ZNF343 (zinc finger protein 343)
- TAS2R9 (taste 2 receptor member 9)
- CCDC102B (coiled-coil domain containing 102B)
- ZNF552 (zinc finger protein 552)
- ZSWIM5 (zinc finger SWIM-type containing 5)
- LAMB3 (laminin subunit beta 3)
- BPTF (bromodomain PHD finger transcription factor)
- IL17F (interleukin 17F)
- DNAH1 (dynein axonemal heavy chain 1)
- GAS8-AS1 (GAS8 antisense RNA 1)
- HERC2 (HECT and RLD domain containing E3 ubiquitin protein ligase 2)
- NECTIN3 (nectin cell adhesion molecule 3)
- CACNA2D1 (calcium voltage-gated channel auxiliary subunit alpha2delta 1)
- SMARCA4 (SWI/SNF related BAF chromatin remodeling complex subunit ATPase 4)
- OR51B4 (olfactory receptor family 51 subfamily B member 4)
- MMRN2 (multimerin 2)
- CTSS (cathepsin S)
- ELL (elongation factor for RNA polymerase II)
- CFHR2 (complement factor H related 2)
- CTDSPL (CTD small phosphatase like)
- CLIC3 (CLIC family member 3)
- IGFBP7 (insulin like growth factor binding protein 7)
- CFH (complement factor H)
- CENPBD1P (CENPB DNA-binding domain containing 1, pseudogene)
- NME8 (NME/NM23 family member 8)
- TEKT3 (tektin 3)
- PODXL (podocalyxin like)
- CRCP (CGRP receptor component)
- AKR1B10 (aldo-keto reductase family 1 member B10)
- GBP3 (guanylate binding protein 3)
- PKD2L2 (polycystin 2 like 2, transient receptor potential cation channel)
- STRN (striatin)
- NRP2 (neuropilin 2)
- IL3 (interleukin 3)
- HSD11B1 (hydroxysteroid 11-beta dehydrogenase 1)
- SPAG11B (sperm associated antigen 11B)
- UCHL1 (ubiquitin C-terminal hydrolase L1)
- HROB (homologous recombination factor with OB-fold)
- P2RY4 (pyrimidinergic receptor P2Y4)
